spliceosomal complex
Mus musculus, miEAA, miRPathDB GO Cellular component mature

microRNAs (2):
- mmu-miR-3572-3p
- mmu-miR-686
